Organism: Mus musculus
Source: Mouse Genome Informatics, Mammalian Phenotype annotations of single-gene genotypes

Genes whose perturbation gives this phenotype (9):
- Apc2 (APC regulator of WNT signaling pathway 2): Apc2<tm1Mno>/Apc2<tm1Mno> PMID:22573669
- Ccdc88a (coiled coil domain containing 88A): Ccdc88a<tm1Mat>/Ccdc88a<tm1Mat> PMID:21632933
- Igf1 (insulin-like growth factor 1): Igf1<tm1Arge>/Igf1<tm1Arge> PMID:12591604
- Plxnb2 (plexin B2): Plxnb2<tm1Matl>/Plxnb2<tm1Matl> PMID:23175841
- Pten (phosphatase and tensin homolog): Pten<tm1.1Yxy>/Pten<tm1.1Yxy> PMID:31291551
- Rora (RAR-related orphan receptor alpha): Rora<sg>/Rora<sg> PMID:10321020
- Sh2d3c (SH2 domain containing 3C): Sh2d3c<tm1.1Ebp>/Sh2d3c<tm1.1Ebp> PMID:20881139
- Tbr1 (T-box brain transcription factor 1): Tbr1<tm1Jlr>/Tbr1<tm1Jlr> PMID:9883721
- Zeb1 (zinc finger E-box binding homeobox 1): Zeb1<Tw>/Zeb1<Tw> PMID:11776395

Further genes annotated to more specific terms (2):
Agtpbp1 Dlx5

Phenotype: abnormal olfactory bulb mitral cell layer morphology
any structural anomaly in the olfactory bulb layer composed of pyramidal neurons and located between the granule cell and plexiform layers
Identifier: MP:0009951
Synonyms: abnormal olfactory bulb MC layer morphology
Parent terms: is a abnormal olfactory bulb layer morphology
Child terms with annotated genes: abnormal mitral cell morphology (4)
